# Lung V2 (HLCA)-ann Finest level-SMG Duct

Organism: Homo sapiens
Source: Enrichr library Azimuth 2023
Set type: marker genes of a cell type
Resource: https://azimuth.hubmapconsortium.org/

Genes (9):
- ZG16B (zymogen granule protein 16B)
- SAA1 (serum amyloid A1)
- ALDH1A3 (aldehyde dehydrogenase 1 family member A3)
- SELENOM (selenoprotein M)
- AZGP1 (alpha-2-glycoprotein 1, zinc-binding)
- PIGR (polymeric immunoglobulin receptor)
- MARCKSL1 (MARCKS like 1)
- LTF (lactotransferrin)
- RARRES1 (retinoic acid receptor responder 1)
